Gene list: Thrombin signalling through proteinase activated receptors (PARs)
Species: Homo sapiens
Database: Harmonizome dataset Reactome Pathways
Link: http://www.reactome.org/PathwayBrowser/#/R-HSA-456926
Set type: pathway
Association: protein-pathway associations from curated pathways
Measurement: association by literature curation

Genes (32):
- ARRB1 (arrestin beta 1)
- ARRB2 (arrestin beta 2)
- F2 (coagulation factor II, thrombin)
- F2R (coagulation factor II thrombin receptor)
- F2RL2 (coagulation factor II thrombin receptor like 2)
- F2RL3 (F2R like thrombin or trypsin receptor 3)
- GNA11 (G protein subunit alpha 11)
- GNA12 (G protein subunit alpha 12)
- GNA13 (G protein subunit alpha 13)
- GNA14 (G protein subunit alpha 14)
- GNA15 (G protein subunit alpha 15)
- GNAQ (G protein subunit alpha q)
- GNB1 (G protein subunit beta 1)
- GNB2 (G protein subunit beta 2)
- GNB3 (G protein subunit beta 3)
- GNB4 (G protein subunit beta 4)
- GNB5 (G protein subunit beta 5)
- GNG10 (G protein subunit gamma 10)
- GNG11 (G protein subunit gamma 11)
- GNG12 (G protein subunit gamma 12)
- GNG13 (G protein subunit gamma 13)
- GNG2 (G protein subunit gamma 2)
- GNG3 (G protein subunit gamma 3)
- GNG4 (G protein subunit gamma 4)
- GNG5 (G protein subunit gamma 5)
- GNG7 (G protein subunit gamma 7)
- GNG8 (G protein subunit gamma 8)
- GNGT1 (G protein subunit gamma transducin 1)
- GNGT2 (G protein subunit gamma transducin 2)
- MAPK1 (mitogen-activated protein kinase 1)
- MAPK3 (mitogen-activated protein kinase 3)
- SRC (SRC proto-oncogene, non-receptor tyrosine kinase)
